microRNA set: negative regulation of cardiac chamber formation (GO:1901211)
Species: Homo sapiens
Database: miEAA, GO Annotations indirect mature

microRNAs (18):
- hsa-miR-744-5p
- hsa-miR-4700-5p
- hsa-miR-3679-3p
- hsa-miR-4652-5p
- hsa-miR-3191-3p
- hsa-miR-3144-5p
- hsa-miR-6810-3p
- hsa-miR-6852-5p
- hsa-miR-6791-5p
- hsa-miR-6801-3p
- hsa-miR-6826-3p
- hsa-miR-6810-5p
- hsa-miR-331-3p
- hsa-miR-4292
- hsa-miR-4446-5p
- hsa-miR-8089
- hsa-miR-124-3p
- hsa-miR-4667-5p
